# Recurrent herpes

Organism: Homo sapiens
Source: Human Phenotype Ontology gene annotations

Increased susceptibility to herpesvirus, as manifested by recurrent episodes of herpesvirus.

Genes with this phenotype in their diseases (21):
- ARHGEF1 (Rho guanine nucleotide exchange factor 1): immunodeficiency 62 (OMIM:618459, 2/2)
- BLM (BLM RecQ like helicase): Bloom syndrome (ORPHA:125, occasional)
- CASP8 (caspase 8): autoimmune lymphoproliferative syndrome type 2B (OMIM:607271, 2/2)
- CD247 (CD247 molecule): T-B+NK+ severe combined immunodeficiency due to CD3delta/CD3epsilon/CD3zeta deficiency (ORPHA:169160, occasional); immunodeficiency 25 (OMIM:610163, 1/1)
- CD3D (CD3 delta subunit of T-cell receptor complex): T-B+NK+ severe combined immunodeficiency due to CD3delta/CD3epsilon/CD3zeta deficiency (ORPHA:169160, occasional)
- CD3E (CD3 epsilon subunit of T-cell receptor complex): T-B+NK+ severe combined immunodeficiency due to CD3delta/CD3epsilon/CD3zeta deficiency (ORPHA:169160, occasional)
- CIITA (class II major histocompatibility complex transactivator): Immunodeficiency by defective expression of MHC class II (ORPHA:572, frequent)
- DPP9 (dipeptidyl peptidase 9): hatipoglu immunodeficiency syndrome (OMIM:620331, 4/4)
- IGHG2 (immunoglobulin heavy constant gamma 2 (G2m marker)): Recurrent infections associated with rare immunoglobulin isotypes deficiency (ORPHA:183675, very rare)
- IGKC (immunoglobulin kappa constant): Recurrent infections associated with rare immunoglobulin isotypes deficiency (ORPHA:183675, very rare)
- IL2RG (interleukin 2 receptor subunit gamma): T-B+NK- severe combined immunodeficiency due to gamma chain deficiency (ORPHA:276, occasional)
- IRF4 (interferon regulatory factor 4): immunodeficiency 131 (OMIM:621097, 1/1)
- MBL2 (mannose binding lectin 2): mannose-binding lectin deficiency (OMIM:614372)
- PTCRA (pre T cell antigen receptor alpha): immunodeficiency 126, susceptibility to (OMIM:620931, 1/1)
- RFX5 (regulatory factor X5): Immunodeficiency by defective expression of MHC class II (ORPHA:572, frequent)
- RFXANK (regulatory factor X associated ankyrin containing protein): Immunodeficiency by defective expression of MHC class II (ORPHA:572, frequent)
- RFXAP (regulatory factor X associated protein): Immunodeficiency by defective expression of MHC class II (ORPHA:572, frequent)
- STAT1 (signal transducer and activator of transcription 1): STAT1-related autoimmune enteropathy and endocrinopathy-susceptibility to chronic infections syndrome (ORPHA:391487, frequent)
- STAT5B (signal transducer and activator of transcription 5B): Laron syndrome with immunodeficiency (ORPHA:220465, occasional)
- UNC93B1 (unc-93B1 regulator of TLR signaling): encephalopathy, acute, infection-induced (herpes-specific), susceptibility to, 1 (OMIM:610551)
- WAS (WASP actin nucleation promoting factor): Wiskott-Aldrich syndrome (OMIM:301000, 19/154)

Further genes annotated to more specific terms (10):
- FCGR3A (Fc gamma receptor IIIa)
- FLT3LG (fms related receptor tyrosine kinase 3 ligand)
- ICOSLG (inducible T cell costimulator ligand)
- MAN2B2 (mannosidase alpha class 2B member 2)
- NFKB2 (nuclear factor kappa B subunit 2)
- POLD1 (DNA polymerase delta 1, catalytic subunit)
- REL (REL proto-oncogene, NF-kB subunit)
- TAPBP (TAP binding protein)
- TPP2 (tripeptidyl peptidase 2)
- UNC119 (unc-119 lipid binding chaperone)

Identifier: HP:0005353
Synonyms: Susceptibility to herpesvirus
Parent terms: is a Unusual virus reactivation
Child terms with annotated genes: Recurrent shingles (5); Recurrent oral herpes (8)
